# Obidoxime

Organism: Homo sapiens
Source: DSigDB
Evidence: text mining of abstracts

Genes named with it (2):
- AATF (apoptosis antagonizing transcription factor): PMID 21235118, 21144749, 23111374, 21054236, 21983245, 21983245
- ACHE (acetylcholinesterase (Yt blood group)): PMID 20429807, 20542100, 19746406, 22437842, 20888357, 21451868
